Organism: Mus musculus (genes given as human orthologs)
Source: Harmonizome dataset Allen Brain Atlas Adult Mouse Brain Tissue Gene Expression Profiles
Set type: tissue
Association: gene-tissue associations by differential expression of gene across tissues
Measurement: gene expression by in situ hybridization

High expression (1003):
PNRC1 FBXW8 PSMA7 PLXNA3 ZC2HC1C KCTD10 UGCG RNFT2 STAM TNK2 SACK1E POLR2B AQP9 SH3BP5L JAK1 EEF1A1 RTKN TRAPPC1 SF3A3 SACM1L ATP5MF RNF151 GBF1 HSPA9 SGCB
CHMP1A PRDM4 PSMB7 DNTTIP2 MIA2 DDX1 CISD3 ZNF622 LIPI NOX1 TSPAN17 TIMM22 TUBB1 SLC35H1 CNOT6 RTL5 ABCC5 C8orf74 TIGAR MTMR3 PTGES3 CSNK1G2 EDIL3 LDLR PKDREJ
IQCH CLYBL HSPD1 TM2D2 TEX26 RDX OR51D1 DNM1L PDSS2 SCRN3 GPR82 BRAF PSEN1 BNIP3L PRSS56 SLC25A30 STRAP ACADL TIMM23 RGS1 CYBC1 CRIPT DCDC1 MRPL11 TTC34
ADRA1A UTP3 NDUFC1 TSHZ2 TRAPPC8 MPHOSPH8 SLC38A9 GNG11 OCIAD1 GEMIN7 NBR1 ANTKMT METAP1 MUS81 COG6 G3BP2 EIF2AK1 COPS6 NDUFA9 MYOM3 LRP2BP PPP1R13B SLC44A2 FGGY CCT6A
CCDC81 VPREB3 THOC5 ADAMTS6 OPA1 SLC7A14 MRPS25 DCTD ACSM5 SNX32 NCOA7 GAN ACLY TSLIG1 SACK1H SEM1 GRIPAP1 MSL1 PHB2 GAS2L1 CARD19 FGFR2 HFM1 GPC1 MSTO1
PRXL2B GALNT12 CCDC61 SPINT4 LRP11 TLR2 PIP4P2 VSX2 BTRC ANO2 PHKB GPR137 TMEM202 SLC22A3 FOLR2 FASTK DOK1 ATP6V0A1 NDUFB5 ISCU PDLIM2 COX5A OR13A1 FDPS RAB39B
ADAMTS10 FAM76B CAPN1 S100A10 ARHGAP28 CRH HDDC2 CERT1 C6orf163 CYB5B BIVM PSMB1 CLDND1 MYL12B ASB1 DPYSL4 PLEKHB2 SLC45A3 H1-8 CFAP69 POLR2A GPI FAU ZC2HC1A OR51E1
SNX22 CDC25A RRM2B DRG2 ZW10 IKZF2 MRPL35 TRMT112 NUDT12 SRD5A3 UBE3C RIMS4 NFS1 GOT1 TTC21B POLDIP2 VPS37B WFIKKN1 WDR45 LETM1 RUNX3 PAFAH1B3 PARVB OFD1 TEDC2
DMAC2 SLA GREM2 PALM3 KCNG1 DDRGK1 ACKR4 ELOVL1 CYTIP HECW1 SFN APOBR PARP10 MAP1S SLC35B1 EPPIN GCNT3 CDR2L ADRA2A TMEM41B FOXI1 AARD NUDCD3 MTCH1 TCF19
COG7 IL17RC C9orf72 RHOV MPDU1 TMEM14A SUPT3H GCFC2 PGK1 TMEM185A SMIM3 MGAT4B L3HYPDH KCNJ8 SLC35B2 ALG1 PRDM2 MPDZ CIAO1 FITM2 PCDHB16 SMAD1 WDFY3 FH MYOCD
COG5 COL24A1 ZFP2 KIF1A VPS26B DCAF8 NHS RERG FKBP7 LINGO4 CDC42EP5 TCHP CIP2A GGA3 UBR1 PLAAT3 SERPINB2 UBXN1 INSRR EXOG ABHD12 USF2 MED21 BMPR2 PPP1R3A
GNPNAT1 NAT8 CXCL10 RIPOR3 RPL7L1 ANKMY1 TCERG1L MARS1 UHMK1 CCDC25 TMPRSS11F TYW1 PRKAG1 SPRYD3 SLC25A46 ZFC3H1 VDAC1 SUDS3 EIF3F MEIS3 SLC34A1 BDP1 PPP1R3F WDR1 IDH3B
PYGB WT1 MAST4 GABRA6 SELENOT ENTPD2 PTDSS1 DNAJB7 ATMIN MAN1B1 ASNSD1 CARMIL2 DERA TBC1D15 SUPV3L1 COL13A1 BAZ2B GNMT USO1 MROH1 NDUFAF5 RB1CC1 GINS3 BTD TRAF5
NIPSNAP2 LOC100129924 RUSC2 LOC101929469 TMC6 TM9SF4 MDK ABHD8 CUZD1 SPMIP3 TPI1 PFN4 ARHGDIG OR51T1 MEX3A ATP5PO UBASH3A DCN DEXI FXR1 POT1 ABCB8 VAPB MED19 TMEM150C
SELL GFRA1 TMX2 MSH6 TMEM87B CTSB ATP8A2 EME1 AURKA FAAP100 IGSF3 SNRNP48 NRP1 RBM3 MAB21L2 FARSB ITGA11 COX14 SIGLEC8 ATPAF2 POLRMT TMEM126A PSMD5 ITPR3 ACBD4
PGAM1 KCNA2 NEDD9 DNAH11 PIK3CB KCNA5 SCG5 DTD1 GPR37 CYP51A1 NDUFA8 RIOX2 OSTN FAM209B INTS6L GRIN3B PLA1A LHX5 PIGM IFT172 C1orf53 TMCO1 KANSL2 CAPSL RCC2
PRSS35 OR10C1 NCAPH2 C1GALT1C1 SUOX NEFL SLU7 ZNF704 NTF4 STARD4 LOC100129361 ERMP1 ANGPTL1 STC1 CCDC177 ESD NDUFAF2 PEBP1 MAP2K3 TMF1 PLK1 POU4F1 KCNA1 DPH7 AGPAT3
CAPN7 ATP6V1A RAD52 ITPRIP RAB11FIP5 NAA80 OR10J5 MYH10 MAFG PACRG ELF3 GLB1L2 LMO4 KRTCAP2 SKP2 WWP1 UBE2G2 DLX5 PRDM10 TIMD4 BDKRB2 MAPRE1 RAPGEF6 ZBTB48 FDFT1
TSPAN12 CDKN2B TRAK1 PSMG2 SLC49A4 TLN1 EPS8L3 SAE1 RPS28 CPTP JKAMP TSPYL5 DYNC2I1 TTC1 RAB2A MMAA NDUFA3 MCOLN1 PNP CCNH CLTC UCN3 GYG1 PGM1 DPPA4
GFRA3 MORF4L2 CLDN12 ALKBH6 PSME3IP1 PSMD12 SYTL4 PARP9 SYNC SLC27A4 ATG2B NCOA4 LAPTM4B CCDC32 DGKQ ANXA4 C1QTNF3 SYDE2 MAP3K20 VPS37A ELP3 DHX29 CRAT COX7B ME1
TRIM36 IDH1 ABCD4 LEMD3 TEX264 ERICH3 MCF2 ZNF341 ZMAT3 LHX4 GP2 FRS3 NLRX1 PTPN18 KLHL11 EGLN3 C17orf75 BEX3 FECH FSTL3 P4HA2 VRTN TRAPPC11 NDUFB2 LPAR3
INSIG1 ZC3H8 PCMTD1 FIG4 CRACR2A FRRS1 LCMT2 CGNL1 NDUFA6 TTC39B TAT EMC9 PSMD2 MRPS22 CLCN6 RUNX1 RBBP5 CDH18 SLC33A1 DPY19L4 CRADD ZNF251 BICD2 TNIP3 PAFAH1B1
MSR1 ANO10 SDHD ELF4 FCF1 RNF217 BCL2L1 SLC30A9 CFAP68 SEPTIN7 LRRC34 DENND5A ERH ACKR1 BMPER ASCC1 COPS9 LAMA1 SLC2A6 CDC50A GJD2 CPSF2 NPHP4 OAZ2 ACBD6
EFHD1 TBC1D5 HIF1A SCN8A MTHFR MTAP AURKAIP1 COX11 RPL31 GIN1 FADS3 B3GNT8 GPATCH2 HSPB8 GFPT2 TMEM140 TAAR6 ATP6V1H TMEM192 CDYL2 VDAC3 ZNF616 PNPLA7 ITGA6 NFKBIE
CHIC2 TNPO2 BMX MRPL22 PSMF1 WNT4 SETBP1 SGPP1 SCN1A ZNF362 BCL2 PM20D2 LYRM9 ACP6 HSD17B2 WDR70 PGS1 CCDC127 PLD4 RMND5A PAQR4 CATSPER2 SORD PGD NPC1L1
MRPL46 ANKRD22 MARK1 ENDOG MAGEE1 TAS2R42 EIF3D PORCN AQP5 TMC7 PIP4P1 COLGALT2 SCARB2 PDCD6 SPATC1L SELENOV OR2T8 COQ4 CCKAR CD80 RASA1 IPO4 SERPINA1 ARMC7 GPATCH2L
PROS1 LMX1B EVI5 TYW3 NANOG SRPRA SFRP2 SNRPA1 NDNF LDHD PPP1R21 PDE7A CIBAR1 POLR3B GZMK SMU1 RPP14 CNTN6 SAMD3 WNT8B EMC8 RETREG2 HAX1 UROS CDADC1
PSMB6 KRT31 RTRAF ACTR1B WDR7 CCDC146 GTF3A IKBKG NSDHL MCRIP2 MYRFL DYDC2 CYP4F8 GPR75 PTCHD1 CABP7 SLC35F6 TSC22D3 HELQ WDR81 DNAAF5 STAT1 GPATCH8 EDARADD MFAP4
CTTN DSC2 CSNK1D RBMS1 NR1H3 SERPINA10 CCR6 NLRP2 ODAD2 HPS4 GBX2 SNAP23 SEC24A CUL9 BPIFB2 SMAP2 SELENON ADAM23 PDK4 BLTP3A KRT40 CLDN8 NTNG2 LYPLA1 UBXN11
EDDM3B KLHL15 DDT PAK1IP1 RPS10 DIP2C SH3RF3 PPP1R7 ATG12 SLC2A4 PACSIN1 DAAM2 ZNF112 GBA1 SNRPD2 TRAPPC5 EPS15L1 SCARB1 KCNC3 LONP2 ERICH6 NDUFB6 SSPOP HPSE2 BPNT2
PRPH ADGRG2 SNRPD3 MEOX1 CEP57 BCL2L12 MRPL39 PPIL1 RTTN OLIG3 HOXD4 TOMM34 HSPA5 MAP4K2 YWHAH ALKBH2 CFAP74 APOBEC2 FHIT NELFE ZNF385A FKTN ARMC6 SNAP91 ZMAT5
RUVBL1 BSCL2 BABAM1 P2RX5 CNGA4 L3MBTL3 UBQLN4 GBP7 ZNF474 JAK2 RAP1GAP METTL26 PDK3 ABHD10 S100A9 GOLGA4 TAMM41 CEP43 TSGA10 P3H1 LRP12 HIKESHI HSPBAP1 NUDT14 CALCB
TBC1D9B TMED5 CLTA TAS2R4 NRCAM GTPBP3 LRMDA ARHGAP44 LNX1 ATAD2 HAGHL NOL3 SMARCA5 ZBTB11 CMTM4 ZNF454 PDCD2 DNAJC25 CAB39 CPAP COA3 NUDCD1 BEST2 COXFA4 SAMD10
FASN KCNE2 GTPBP8 THEM4 TLX3 A1BG FAM217A SEC24C RIIAD1 TMC4 CD74 NCOR2 FOXK2 OTUD7B GABRG1 MRPL19 SDCBP CD164 UROD ACYP2 NOB1 ZNF516 RNF41 SMS MOB3B
FBLIM1 TGFB3 PRMT7 RYK MVB12A TMEM117 ATP5MK OTOS FBLN7 LIPK CTF1 ANXA5 APBB2 OR5J2 SULT1C3 FBXL17 PLET1 SUCLA2 EXOSC3 MRPS2 ETFRF1 HOXB4 BPIFA2 MAP7D2 ITGB1
ELAC2 DMRT3 FMO4 KCNU1 SMIM14 PAICS XK GEM EIF4EBP3 APLP2 NFRKB PEX16 PLK3 HGF HCN1 TRAPPC4 RNF6 HTT HSPH1 MT-ND3 PLCD4 TARS2 HOXA2 EIF1AY BRD8
POU2F1 UBA3 GART RCL1 MUSK CLDN9 SKP1 DHRS13 MOB4 DCT PPCS LAMB1 WNT2B PALS1 MMP27 PPY PDCL3 KCP TNFRSF12A TMEM184B APOM SRP68 LSMEM1 TOP2A PLD2
NACA PLLP FGF13 MUCL3 ABCC10 BRSK1 DOCK4 ADAMTS16 CTTNBP2NL LNPK LOC102288414 GPX2 TAF1D PLAAT5 WNK1 EPB41L5 MOCS2 LCA5L USP5 SIGLEC9 BBOX1 DKK4 MPP4 PIM2 ARMCX5
LY6G5C RNF115 DIABLO CASP8AP2 COX6B1 CREB3 MFSD6 ARL14EP UPK1B TMEM163 MLF1 MET MARCHF8 AGO2 SERPINA11 VPS26C BRMS1L GDF15 ARL5A CEP126 GJB5 MPPED2 DUOXA1 CLCN3 ATP10B
GPRIN2 RBM39 MAPK12 PPP2R2B RFX1 PAX5 GAB1 STX7 FMN1 POLR3K NPBWR1 CTRL TIMM8A GNG3 KIZ EML4 C2CD4C ELF2 SLC9D1 MRPS28 RTF2 PEX13 HSD17B7 ABHD17A SYCE1
RBM44 CCT3 GK

Low expression (590):
NHERF1, ELAPOR1, RPL27, FAM32A, WIPI1, RSPH14, USP30, CD151, CXCL17, CTDSPL2, CPPED1, SELENOS, EXOC3L2, PRSS37, SLC23A1, ARAF, CDC40, NEUROD2, ACOT2, TRIM47, CASP3, PTPN13, SP110, LSM1, GATD1,
CSTPP1, TPD52L3, CPT1B, DHX34, PARP8, MTX1, DYNLRB2, CDK5R2, MINDY4, NFE2, PLA2G5, CCNK, TERT, MAPK7, CIC, PLXND1, GRXCR1, BORCS7, CCL25, THEM5, ZGPAT, PDLIM4, CD40, IQGAP3, GFRA2,
KCTD13, TATDN2, SPMIP5, PWWP2B, LRRC32, CFAP95, BANP, ARHGAP33, SEC14L2, ESCO2, ERI2, PDZD11, FKRP, PUS7, LYRM2, EGR1, WWC2, NAGS, SERPINA9, SELPLG, KALRN, PXMP2, RGL2, C9orf152, ZNF436,
CHTF8, ZFP36, CCDC12, MPP2, BCAP29, FGG, CIMIP6, MYLIP, SMIM24, FBH1, BMP15, CDK7, GAS7, PRKCG, ZMYND10, VEGFA, CDX1, POGK, SLC30A2, TRIM60, DCTN2, MMP25, IL24, RHBDL3, SATB2,
SUGCT, RAD54L2, MARK3, LIPM, XAB2, PREX1, TWSG1, FAM47A, TUFT1, EMSY, RAD9B, NEIL3, ICAM4, SPATA2L, GDF6, DGAT2, MMP13, CFAP107, POMGNT1, RASL12, CPN1, SLC35B3, GSDMD, B9D2, LRRC3B,
MAD2L2, LILRA5, RBM34, SSH1, HIPK1, HDDC3, USP36, GOLGA7B, KIF3B, ZC3H12A, CIMIP5, ZNF48, FBXO43, RRH, PAPSS2, TEP1, CSN3, CREB3L4, DNAJC17, ANG, RAPGEF3, MAGI2, OR10P1, POLE2, CRYBG1,
ARHGAP45, CSPG4, SYNE1, ZGRF1, EIF2AK4, CRB2, SLFN12L, EMID1, GULP1, LDB1, MBOAT2, FAM167B, ZBTB46, CASTOR1, TBCCD1, OAF, LHPP, ACSS1, RICTOR, ELK4, TBC1D10A, RTBDN, CHL1, STK26, P3H3,
TUB, RAPGEFL1, PI16, KRT13, ECE1, CTRB2, MTCL1, TMC8, TSC2, DERL1, SLC25A21, BTNL2, ALG8, TBC1D8, FGFR4, WFDC2, STARD6, ANKS4B, OLR1, CDCA3, DVL2, HEY2, SPMIP8, ING4, ZWILCH,
IGFBP4, IP6K3, MTG2, TMEM17, TOE1, SIRT7, NHEJ1, IRF2, ZBTB44, KLHL40, FAM89A, RIN1, STXBP4, PSIP1, CD6, AEBP2, ZFP36L1, ODF1, PDZD8, LYPD1, CFAP126, ZNF608, ZHX3, FLOT1, MAP3K21,
LACTB2, NCALD, RITA1, RNF220, USP27X, TMEM86A, DLG4, CLDN18, CHDH, TMEM154, HSPG2, DISC1, ITPKC, FBXO4, SLC16A11, CLPSL2, FAM133B, BROX, ZNF638, RNF135, ZNF692, ARHGDIB, ESPNL, U2AF2, WWC1,
PCDH20, STK11, MLF2, ZC3H18, TMC3, KCNIP3, TMEM174, LIPN, RCVRN, PCDHGA9, AMOTL2, TDRD3, OR1L8, SPHK2, NOC4L, TAF6L, SIGLEC10, CLIP1, COA5, CD3D, CD7, GTSF1, ASIC2, TEX13A, PSMC3IP,
DNAJA3, UPB1, ABL1, MALT1, CWC27, IDO2, XRCC1, ZMIZ1, TASOR, ARG2, ELK3, SSH2, DCAKD, EIF1AD, DIAPH3, DHRS3, CDC42BPA, CASZ1, CCDC198, MPIG6B, ENPP1, CTDNEP1, TMEM116, BFSP2, KCTD15,
LRRC26, REM2, SEMA3F, GGA1, UBR7, TAS1R1, AEBP1, ZC3H12D, PKNOX2, NPL, HOXA10, EIF4E, SIX2, ARSJ, IGFBP2, SRRT, ANKRD60, RAP2B, KRT39, PTPMT1, BRWD3, AGAP2, C11orf68, MINAR2, NIPA2,
ASAH1, LRRC2, MOCS3, FCMR, PHYHIP, MPLKIP, GLOD4, EMILIN1, HPSE, CALHM2, C5AR2, TBR1, CDC42SE2, ITGBL1, PIGL, HORMAD2, DPPA5, ATG4C, TNFRSF17, PHKG1, COL9A2, MDFI, ATXN1, C1R, LTBP4,
PTPN21, PDYN, KCNJ9, DENND1C, MYF6, CELF3, MXD4, TTC8, RSF1, TEX12, LEMD2, RAI2, C1RL, PTPN23, DNASE2B, PIGA, RRP1B, MCMDC2, NSMCE4A, STAMBP, ATXN7, PTPN9, DIRAS2, SULT2B1, ZNF711,
CHD3, UBP1, NKAPL, BET1L, GUCD1, A4GNT, DDX54, SYK, CBX4, ID3, KIF24, SERPINE1, KCNK5, ITPR2, HOXB1, NUP210L, TRAM1, RBM6, GASK1B, INPP5B, NCF1, FKBP14, E2F7, TOP1, RNFT1,
RNF10, GRB7, EDN3, IFI44L, MEF2A, PLA2G1B, PTPRK, SLC30A1, MOV10, TGM4, SLCO2B1, MYOG, TRIM35, UTP11, SOX14, LRFN4, GTF2A1L, NQO1, AK5, PIP5K1A, UBQLN1, TOP1MT, SLC39A4, VSIG4, CHRM1,
ZFP28, UBE2I, TNFRSF13C, SMARCE1, CHD1L, AJUBA, GDPD2, TRIL, ETV1, MED30, TMEM150A, PPP1R15B, SARS1, COQ10B, RSPH6A, ZNF275, CIRBP, MAK16, NTN1, PSPC1, HRH3, MORC1, CHRDL1, NARF, CRIP3,
CCDC181, DPF1, ORC1, CTU1, ACE2, MAT2A, HSF5, ZNF558, UPP1, NADK2, EPS8L1, RASGEF1A, ITGB3, PLAT, MARCHF9, CTCF, OXGR1, PPAN, ORAI3, OXCT1, PHF14, SULT1B1, PER2, ACTL9, PMM2,
NAT14, MSL3, MOB1A, DCAF15, TMEM71, LPCAT1, BEX4, EBNA1BP2, CCNB3, PHRF1, CBLL1, RUFY1, CDIN1, HYCC1, TTYH1, SETD1A, TSPAN7, PI4KA, NR1I2, FILIP1L, ZCWPW1, CYP4F12, POLR3H, PCSK5, EID2B,
MMP1, CES3, TTLL8, PLCH2, POLR1D, DTX3, DDX46, TMEM108, CAND1, ARHGAP1, SLC39A8, MUC20, RMDN2, GRK4, GPR149, SOWAHA, RNF169, NCAN, ARID3A, IL25, KCNC1, CCDC9, FAM107A, MCCC2, KLHL2,
MNT, RBM28, GALNT13, CLDN19, CCDC110, NGEF, PRM3, RSL24D1, ITCH, RAD51B, BHLHE40, PLCL2, FANCG, GFI1, HSBP1, ZNF319, GMNC, MRC1, TOB2, TMEM209, ARL13B, ETFBKMT, INSIG2, NUSAP1, TIPE2,
SLC20A2, GABPB1, KBTBD4, SMAD7, CCDC158, XIAP, CD300A, HSD17B1, MPRIP, NOTCH1, MYO5C, API5, ZBTB39, CTSE, GLTPD2, RPTN, NEMP1, METTL25B, ORC4, OSBPL10, TEKT3, BRD9, DKC1, PARP2, CRELD2,
AQP3, SIGLEC1, PDXP, MAFB, NAV2, SFTPD, MOSPD2, CD68, PTK2, FKBP1A, ZNF335, CCAR2, CNTROB, GBA2, SCAMP4

Gene list: r8 part of nucleus of Roller
